Organism: Homo sapiens
Source: Enrichr library Jensen TISSUES (part 1 of 4)
Set type: genes or proteins expressed in a tissue or cell type
Resource: http://tissues.jensenlab.org/

Genes (10041):
61E3, A1CF, A2M, A4GALT, AACS, AADAT, AAGAB, AAK1, AAMDC, AAMP, AARS1, AARS2, AASDH, AASDHPPT, AASS, AATF, ABAT, ABCA10, ABCA13, ABCA2, ABCA3, ABCA5, ABCA7, ABCA8, ABCB1,
ABCB8, ABCB9, ABCC1, ABCC10, ABCC5, ABCC8, ABCD3, ABCD4, ABCE1, ABCF1, ABCF2, ABCF3, ABCG2, ABCG4, ABHD10, ABHD12, ABHD12B, ABHD13, ABHD14A-ACY1, ABHD14B, ABHD17A, ABHD17B, ABHD17C, ABHD18, ABHD2,
ABHD3, ABHD5, ABHD6, ABHD8, ABI1, ABI2, ABI3BP, ABITRAM, ABL1, ABLIM1, ABLIM2, ABLIM3, ABR, ABRACL, ABRAXAS2, ABT1, ABTB1, ABTB3, AC026703, AC115618, ACAA1, ACAA2, ACACA, ACACB, ACAD8,
ACAD9, ACADM, ACADS, ACADSB, ACADVL, ACAP1, ACAP2, ACAP3, ACAT1, ACAT2, ACBD3, ACBD4, ACBD5, ACBD6, ACD, ACER3, ACHE, ACIN1, ACKR5, ACLY, ACO1, ACO2, ACOT11, ACOT13, ACOT4,
ACOT7, ACOT8, ACOX1, ACOX3, ACP1, ACP2, ACP6, ACR, ACSBG1, ACSL1, ACSL3, ACSL4, ACSL6, ACSS1, ACSS2, ACTA2, ACTB, ACTN1, ACTN2, ACTN4, ACTR10, ACTR1A, ACTR1B, ACTR2, ACTR3,
ACTR3B, ACTR3C, ACTR8, ACVR1, ACVR1B, ACVR1C, ACVR2A, ACVR2B, ACY1, ACY3, ACYP1, ACYP2, ADA, ADAM10, ADAM11, ADAM15, ADAM17, ADAM20, ADAM22, ADAM23, ADAM28, ADAM32, ADAM33, ADAM8, ADAM9,
ADAMTS1, ADAMTS10, ADAMTS13, ADAMTS15, ADAMTS17, ADAMTS18, ADAMTS19, ADAMTS3, ADAMTS4, ADAMTS8, ADAMTSL3, ADAMTSL4, ADAR, ADARB1, ADAT1, ADCK1, ADCY1, ADCY2, ADCY3, ADCY5, ADCY6, ADCY7, ADCY8, ADCY9, ADCYAP1,
ADCYAP1R1, ADD1, ADD2, ADD3, ADGRA2, ADGRA3, ADGRB1, ADGRB2, ADGRB3, ADGRD2, ADGRE2, ADGRE3, ADGRE5, ADGRF3, ADGRF5, ADGRG1, ADGRL1, ADGRL2, ADGRL3, ADGRV1, ADH4, ADH5, ADH6, ADHFE1, ADI1,
ADIPOR1, ADIPOR2, ADIRF, ADISSP, ADNP, ADNP2, ADO, ADORA1, ADPGK, ADPRM, ADRA1A, ADRA2A, ADRA2B, ADRA2C, ADRB1, ADRB2, ADRM1, ADSL, ADSS1, ADSS2, AEBP1, AEBP2, AFAP1, AFAP1L2, AFDN,
AFF1, AFF3, AFF4, AFG2A, AFG3L2, AFTPH, AGA, AGAP1, AGAP10P, AGAP3, AGAP4, AGBL5, AGFG1, AGFG2, AGK, AGL, AGO1, AGO2, AGO3, AGO4, AGPAT1, AGPAT3, AGPAT4, AGPAT5, AGPS,
AGR3, AGT, AGTPBP1, AGXT2, AHCTF1, AHCY, AHCYL1, AHI1, AHNAK, AHR, AHSA1, AHSA2P, AIDA, AIF1, AIF1L, AIFM1, AIFM3, AIG1, AIMP1, AIP, AJAP1, AJUBA, AK1, AK2, AK3,
AK4, AK5, AK7, AK9, AKAP1, AKAP10, AKAP11, AKAP12, AKAP13, AKAP17A, AKAP3, AKAP5, AKAP6, AKAP8, AKAP9, AKIP1, AKIRIN1, AKIRIN2, AKNA, AKR1A1, AKR1B1, AKR1C1, AKR1C2, AKR1E2, AKR7A2,
AKT1, AKT2, AKT3, AKTIP, ALAD, ALAS1, ALCAM, ALDH18A1, ALDH1A1, ALDH1B1, ALDH1L1, ALDH2, ALDH3A2, ALDH3B2, ALDH4A1, ALDH5A1, ALDH6A1, ALDH7A1, ALDH9A1, ALDOA, ALDOC, ALG1, ALG10, ALG2, ALG3,
ALG5, ALG8, ALG9, ALK, ALKBH3, ALKBH5, ALKBH6, ALMS1, ALOX12, ALPL, ALS2, ALS2CL, ALX4, ALYREF, AMACR, AMBRA1, AMD1, AMER2, AMER3, AMFR, AMIGO1, AMMECR1, AMN, AMN1, AMOT,
AMOTL1, AMOTL2, AMPD2, AMPD3, AMPH, AMT, AMY2B, AMZ1, AMZ2, ANAPC1, ANAPC11, ANAPC13, ANAPC15, ANAPC16, ANAPC2, ANAPC4, ANAPC5, ANAPC7, ANGEL1, ANGEL2, ANGPTL2, ANK1, ANK2, ANK3, ANKAR,
ANKDD1A, ANKH, ANKHD1, ANKIB1, ANKK1, ANKLE2, ANKMY2, ANKRD10, ANKRD11, ANKRD12, ANKRD13A, ANKRD13B, ANKRD13C, ANKRD16, ANKRD17, ANKRD18A, ANKRD20A1, ANKRD24, ANKRD26, ANKRD27, ANKRD29, ANKRD30B, ANKRD30BL, ANKRD31, ANKRD35,
ANKRD36, ANKRD36BP1, ANKRD36C, ANKRD37, ANKRD39, ANKRD40, ANKRD42, ANKRD46, ANKRD52, ANKRD53, ANKRD54, ANKRD6, ANKRD9, ANKS1A, ANKS1B, ANKS6, ANKZF1, ANLN, ANO10, ANO3, ANO4, ANO8, ANOS1, ANP32A, ANP32B,
ANP32E, ANTKMT, ANTXR1, ANXA1, ANXA11, ANXA2, ANXA4, ANXA5, ANXA6, ANXA7, AOC3, AOPEP, AP1AR, AP1B1, AP1G1, AP1M1, AP1S1, AP1S2, AP1S3, AP2A1, AP2A2, AP2B1, AP2M1, AP2S1, AP3B1,
AP3B2, AP3D1, AP3M1, AP3M2, AP3S1, AP3S2, AP4B1, AP4M1, AP5M1, AP5S1, APBA1, APBA2, APBB1, APBB2, APC, APC2, APCDD1, APEH, APEX1, APH1A, APH1B, API5, APIP, APLF, APLN,
APLNR, APLP1, APLP2, APMAP, APOD, APOE, APOL1, APOL2, APOL3, APOO, APP, APPBP2, APPL1, APPL2, APRT, APTX, AQP11, AQP12B, AQP4, AQR, AR, ARAF, ARAP1, ARAP2, ARCN1,
AREL1, ARF1, ARF3, ARF4, ARF5, ARF6, ARFGAP1, ARFGAP2, ARFGAP3, ARFGEF1, ARFGEF2, ARFGEF3, ARFIP1, ARFIP2, ARFRP1, ARG2, ARGLU1, ARHGAP1, ARHGAP10, ARHGAP12, ARHGAP17, ARHGAP18, ARHGAP20, ARHGAP21, ARHGAP22,
ARHGAP23, ARHGAP27, ARHGAP29, ARHGAP30, ARHGAP31, ARHGAP32, ARHGAP33, ARHGAP35, ARHGAP4, ARHGAP42, ARHGAP44, ARHGAP45, ARHGAP5, ARHGDIA, ARHGDIB, ARHGDIG, ARHGEF1, ARHGEF10, ARHGEF10L, ARHGEF11, ARHGEF12, ARHGEF16, ARHGEF17, ARHGEF18, ARHGEF2,
ARHGEF25, ARHGEF26, ARHGEF3, ARHGEF4, ARHGEF6, ARHGEF7, ARHGEF9, ARID1A, ARID4A, ARID5A, ARID5B, ARIH1, ARIH2, ARK2C, ARK2N, ARL1, ARL10, ARL13A, ARL13B, ARL14EP, ARL17B, ARL2BP, ARL3, ARL4A, ARL4C,
ARL4D, ARL5A, ARL5B, ARL6, ARL6IP1, ARL6IP4, ARL6IP5, ARL8A, ARL8B, ARLN, ARMC1, ARMC10, ARMC2, ARMC5, ARMC6, ARMC7, ARMC8, ARMC9, ARMCX1, ARMCX2, ARMCX3, ARMCX5, ARMCX6, ARMH3, ARNT,
ARNT2, ARPC1A, ARPC2, ARPC3, ARPC4, ARPC5, ARPC5L, ARPP19, ARPP21, ARRB1, ARRB2, ARRDC1, ARRDC1-AS1, ARRDC2, ARRDC3, ARRDC4, ARSA, ARSG, ARSK, ART3, ART5, ARTN, ARV1, ARVCF, ARX,
AS3MT, ASAH1, ASAP1, ASAP2, ASAP3, ASB1, ASB13, ASB14, ASB3, ASB6, ASB7, ASB8, ASCC2, ASCC3, ASCL1, ASF1A, ASH1L, ASH2L, ASIC1, ASIC3, ASIC4, ASL, ASMTL, ASNS, ASNSD1,
ASPA, ASPH, ASPHD1, ASPHD2, ASPRV1, ASPSCR1, ASRGL1, ASS1, ASTE1, ASTN1, ASTN2, ASXL1, ASXL2, ASXL3, ATAD1, ATAD3B, ATAT1, ATCAY, ATE1, ATF1, ATF2, ATF4, ATF5, ATF6, ATF7,
ATF7IP, ATF7IP2, ATG101, ATG12, ATG13, ATG14, ATG16L1, ATG2A, ATG2B, ATG3, ATG4B, ATG4C, ATG4D, ATG7, ATG9A, ATIC, ATL1, ATL2, ATL3, ATM, ATMIN, ATN1, ATOH7, ATOH8, ATOSA,
ATOSB, ATOX1, ATP10A, ATP10B, ATP11A, ATP11B, ATP13A2, ATP13A3, ATP13A4, ATP1A1, ATP1A1-AS1, ATP1A2, ATP1A3, ATP1B1, ATP1B2, ATP1B3, ATP23, ATP2A2, ATP2B1, ATP2B2, ATP2B3, ATP2B4, ATP2C1, ATP4A, ATP5F1A,
ATP5F1B, ATP5F1C, ATP5F1D, ATP5F1E, ATP5IF1, ATP5MC1, ATP5MC2, ATP5MC3, ATP5MF, ATP5MG, ATP5MJ, ATP5MK, ATP5PB, ATP5PD, ATP5PF, ATP5PO, ATP6AP1, ATP6AP2, ATP6V0A1, ATP6V0B, ATP6V0C, ATP6V0D1, ATP6V0E1, ATP6V0E2, ATP6V1A,
ATP6V1B2, ATP6V1C1, ATP6V1C2, ATP6V1D, ATP6V1E1, ATP6V1F, ATP6V1G1, ATP6V1G2, ATP6V1H, ATP8A1, ATP8A2, ATP8B2, ATP8B4, ATP9A, ATP9B, ATPAF1, ATPAF2, ATR, ATRAID, ATRN, ATRNL1, ATRX, ATXN1, ATXN10, ATXN2L,
ATXN3, ATXN7, ATXN7L3, AUH, AUP1, AURKAIP1, AUTS2, AVL9, AVPI1, AWAT1, AXIN2, AXL, AZGP1, AZI2, AZIN1, AZIN2, B2M, B3GALNT1, B3GALNT2, B3GALT1, B3GALT2, B3GALT6, B3GAT1, B3GAT2, B3GAT3,
B3GLCT, B3GNT1, B3GNT4, B3GNT5, B3GNT6, B3GNT7, B4GALNT1, B4GALNT2, B4GALT2, B4GALT3, B4GALT4, B4GALT5, B4GALT6, B9D1, BAALC, BABAM1, BABAM2, BACE1, BACH1, BAD, BAG1, BAG3, BAG4, BAG5, BAG6,
BAHD1, BAIAP2, BAIAP2L1, BAIAP3, BANF1, BANP, BAP1, BARD1, BASP1, BATF, BAX, BAZ1B, BAZ2A, BAZ2B, BBC3, BBLN, BBOF1, BBS1, BBS10, BBS2, BBS4, BBS5, BBS7, BBX, BCAM,
BCAN, BCAP31, BCAR1, BCAS1, BCAS2, BCAS3, BCAT1, BCAT2, BCCIP, BCDIN3D, BCKDHA, BCKDHB, BCKDK, BCL11A, BCL2L1, BCL2L13, BCL2L2, BCL6, BCL7A, BCL7B, BCL7C, BCL9L, BCLAF1, BCOR, BCORL1,
BCR, BCS1L, BDH1, BDH2, BDP1, BECN1, BEGAIN, BEND5, BEND6, BEST1, BET1L, BEX1, BEX2, BEX3, BEX4, BFAR, BGLAP, BGN, BHLHE22, BHLHE40, BHLHE41, BICD1, BICD2, BICDL1, BICRA,
BICRAL, BID, BIN1, BIRC2, BIRC5, BIRC6, BIVM, BKGD, BLCAP, BLMH, BLOC1S1, BLOC1S2, BLOC1S6, BLTP1, BLTP2, BLTP3A, BLTP3B, BLVRA, BLVRB, BLZF1, BMAL1, BMAL2, BMERB1, BMI1, BMP2K,
BMP6, BMP7, BMPR1A, BMPR2, BMS1, BNC2, BNIP2, BNIP3, BNIP3L, BOC, BOD1L1, BOK, BORCS5, BORCS6, BPGM, BPHL, BPNT1, BPNT2, BPTF, BRAF, BRAT1, BRD1, BRD10, BRD2, BRD3,
BRD4, BRD7, BRD8, BRD9, BRF1, BRI3, BRI3BP, BRICD5, BRINP1, BRINP2, BRMS1, BRMS1L, BROX, BRPF1, BRPF3, BRSK1, BRSK2, BRWD1, BRWD3, BSCL2, BSDC1, BSG, BSN, BST2, BTAF1,
BTBD1, BTBD10, BTBD2, BTBD3, BTBD6, BTBD7, BTBD8, BTBD9, BTF3, BTF3L4, BTG1, BTG2, BTG3, BTN2A1, BTN3A1, BTNL3, BTNL9, BUB3, BUD13, BUD23, BUD31, BYSL, BZW1, BZW2, C10orf88,
C10orf90, C10orf95, C11orf24, C11ORF48, C11orf58, C11orf65, C11orf68, C11orf71, C12orf43, C12orf57, C12orf76, C14orf119, C14orf132, C14orf39, C15orf61, C16orf78, C16orf89, C17orf58, C17orf75, C18ORF21, C18orf32, C19orf12, C19orf33, C19orf44, C19orf47,
C19orf53, C19orf73, C1D, C1GALT1, C1orf115, C1orf122, C1orf167, C1orf198, C1orf21, C1orf216, C1orf35, C1orf50, C1orf52, C1orf56, C1orf87, C1QB, C1QBP, C1QC, C1QL1, C1QL2, C1QTNF4, C1QTNF6, C1RL, C21orf91, C22orf39,
C22orf46P, C2CD2, C2CD2L, C2CD3, C2CD5, C2orf15, C2orf42, C2orf69, C3, C3orf18, C3orf38, C3orf80, C4B, C4BPA, C5orf15, C5orf22, C5orf24, C5orf34, C6orf136, C6orf62, C6orf89, C7orf25, C8orf33, C8orf44, C8orf58,
C9orf40, C9orf78, C9orf85, CA1, CA10, CA11, CA14, CA2, CA4, CA5B, CAAP1, CAB39, CABIN1, CABLES1, CABLES2, CABP1, CABYR, CACFD1, CACHD1, CACNA1A, CACNA1C, CACNA1D, CACNA1E, CACNA1G, CACNA1I,
CACNA2D1, CACNA2D2, CACNA2D3, CACNB1, CACNB2, CACNB3, CACNB4, CACNG2, CACNG3, CACNG7, CACNG8, CACTIN, CACUL1, CACYBP, CAD, CADM1, CADM2, CADM3, CADM4, CADPS, CADPS2, CAGE1, CALB1, CALB2, CALCOCO1,
CALCOCO2, CALD1, CALM1, CALM2, CALM3, CALML6, CALR, CALU, CALY, CAMK1, CAMK1D, CAMK1G, CAMK2A, CAMK2D, CAMK2G, CAMK2N1, CAMK2N2, CAMK4, CAMKK1, CAMKK2, CAMKV, CAMLG, CAMSAP2, CAMSAP3, CAMTA1,
CAMTA2, CAND1, CAND2, CANT1, CANX, CAP1, CAP2, CAPG, CAPN1, CAPN12, CAPN2, CAPN5, CAPN7, CAPNS1, CAPRIN1, CAPRIN2, CAPS, CAPS2, CAPZA1, CAPZA2, CAPZB, CARD19, CARF, CARHSP1, CARM1,
CARMIL1, CARMIL2, CARMIL3, CARNMT1, CARNS1, CARS1, CARS2, CARTPT, CASC3, CASD1, CASK, CASKIN2, CASP2, CASP3, CASP8, CASP9, CASQ1, CASQ2, CASS4, CAST, CASTOR1, CASTOR3P, CAT, CATSPERZ, CAVIN1,
CBARP, CBFA2T2, CBFA2T3, CBFB, CBL, CBLL1, CBLN1, CBLN2, CBLN4, CBR1, CBR4, CBS, CBX1, CBX2, CBX3, CBX4, CBX5, CBX6, CBX7, CBY1, CC2D1A, CC2D1B, CC2D2A, CCAR1, CCAR2,
CCDC106, CCDC107, CCDC110, CCDC112, CCDC117, CCDC12, CCDC120, CCDC124, CCDC125, CCDC127, CCDC134, CCDC136, CCDC14, CCDC148, CCDC149, CCDC157, CCDC174, CCDC18, CCDC181, CCDC183, CCDC184, CCDC186, CCDC24, CCDC25, CCDC28A,
CCDC3, CCDC30, CCDC32, CCDC34, CCDC43, CCDC47, CCDC50, CCDC51, CCDC59, CCDC62, CCDC66, CCDC68, CCDC7, CCDC71, CCDC73, CCDC77, CCDC8, CCDC82, CCDC83, CCDC85A, CCDC85B, CCDC86, CCDC88A, CCDC88B, CCDC9,
CCDC90B, CCDC91, CCDC92, CCDC93, CCER1, CCK, CCKBR, CCM2, CCN1, CCN2, CCN3, CCN4, CCNA1, CCNB1IP1, CCNC, CCND1, CCND2, CCND3, CCNDBP1, CCNE1, CCNG1, CCNG2, CCNH, CCNI, CCNK,
CCNL1, CCNL2, CCNP, CCNT1, CCNT2, CCNY, CCNYL1, CCPG1, CCR10, CCSAP, CCSER1, CCSER2, CCT2, CCT3, CCT4, CCT5, CCT6A, CCT7, CCT8, CCZ1, CD109, CD14, CD151, CD160, CD163L1,
CD164, CD200, CD22, CD248, CD276, CD2BP2, CD302, CD320, CD34, CD37, CD38, CD4, CD46, CD47, CD59, CD6, CD63, CD68, CD74, CD79B, CD81, CD82, CD83, CD84, CD9,
CD96, CD99, CD99L2, CDADC1, CDAN1, CDC123, CDC14B, CDC16, CDC20, CDC23, CDC25B, CDC26, CDC27, CDC34, CDC37, CDC37L1, CDC40, CDC42, CDC42BPA, CDC42BPB, CDC42EP1, CDC42EP2, CDC42EP3, CDC42EP4, CDC42EP5,
CDC42SE1, CDC42SE2, CDC50A, CDC5L, CDC73, CDCA3, CDH10, CDH11, CDH12, CDH13, CDH18, CDH19, CDH2, CDH20, CDH22, CDH5, CDH8, CDH9, CDHR3, CDHR5, CDIP1, CDIPT, CDK10, CDK11A, CDK13,
CDK14, CDK16, CDK17, CDK18, CDK20, CDK2AP1, CDK4, CDK5, CDK5R1, CDK5R2, CDK5RAP1, CDK5RAP2, CDK5RAP3, CDK8, CDK9, CDKL1, CDKL2, CDKL5, CDKN1A, CDKN1B, CDKN1C, CDKN2AIP, CDKN2D, CDO1, CDON,
CDR2, CDR2L, CDRT15, CDRT4, CDS1, CDS2, CDV3, CDYL, CEACAM1, CEACAM19, CEACAM4, CEACAM8, CEBPB, CEBPD, CEBPG, CECR2, CELA3A, CELF1, CELF2, CELF3, CELF4, CELF5, CELF6, CELSR2, CELSR3,
CEMIP, CEMIP2, CENATAC, CEND1, CENPA, CENPB, CENPBD1P, CENPC, CENPH, CENPK, CENPL, CENPN, CENPS-CORT, CENPT, CENPV, CEP104, CEP120, CEP126, CEP128, CEP15, CEP164, CEP170, CEP170B, CEP19, CEP192,
CEP20, CEP295, CEP350, CEP41, CEP43, CEP57, CEP57L1, CEP68, CEP70, CEP85, CEP85L, CEP97, CEPT1, CERCAM, CERK, CERKL, CERS1, CERS2, CERS4, CERS5, CERS6, CERT1, CES2, CES4A, CETN2,
CETN3, CFAP161, CFAP20, CFAP251, CFAP263, CFAP298, CFAP300, CFAP36, CFAP410, CFAP43, CFAP45, CFAP53, CFAP58, CFAP68, CFAP91, CFAP97, CFAP97D1, CFB, CFC1, CFDP1, CFL1, CFL2, CFLAR, CGAS, CGB2,
CGNL1, CGREF1, CHAC2, CHAD, CHAF1A, CHAMP1, CHCHD2, CHCHD3, CHCHD4, CHCHD5, CHCHD7, CHCT1, CHD1L, CHD2, CHD3, CHD4, CHD5, CHD6, CHD8, CHD9, CHERP, CHFR, CHGA, CHGB, CHI3L1,
CHIC2, CHID1, CHKA, CHL1, CHLSN, CHML, CHMP1A, CHMP2B, CHMP3, CHMP4A, CHMP4B, CHMP5, CHMP6, CHMP7, CHN1, CHN2, CHORDC1, CHP1, CHPF, CHPF2, CHPT1, CHRAC1, CHRD, CHRDL1, CHRFAM7A,
CHRM1, CHRM3, CHRNA2, CHRNA4, CHRNB2, CHRNE, CHST1, CHST10, CHST12, CHST15, CHST2, CHST5, CHST9, CHTF8, CHTOP, CHUK, CHURC1-FNTB, CIAO2A, CIAO2B, CIAO3, CIAPIN1, CIART, CIB1, CIBAR1, CIC,
CIDEB, CILK1, CIMAP1D, CIMIP2A, CIMIP2C, CIMIP4, CINP, CIPC, CIRBP, CIRSR, CISD1, CISD2, CIT, CITED2, CIZ1, CKAP2, CKAP4, CKAP5, CKB, CKMT1A, CKMT1B, CKMT2, CKS1B, CKS2, CLASP1,
CLASP2, CLASRP, CLCC1, CLCN2, CLCN3, CLCN4, CLCN5, CLCN6, CLCN7, CLDN10, CLDN11, CLDN12, CLDN14, CLDN15, CLDN20, CLDN5, CLDND1, CLDND2, CLEC16A, CLEC18A, CLEC18C, CLEC3B, CLEC4F, CLHC1, CLIC1,
CLIC2, CLIC4, CLINT1, CLIP1, CLIP2, CLIP3, CLIP4, CLK1, CLK2, CLK3, CLK4, CLMN, CLMP, CLN3, CLN6, CLN8, CLNK, CLNS1A, CLOCK, CLPP, CLPTM1, CLPTM1L, CLPX, CLSTN1, CLSTN2,
CLSTN3, CLTA, CLTB, CLTC, CLTRN, CLU, CLUH, CLVS1, CMAS, CMBL, CMC2, CMIP, CMKLR1, CMPK1, CMPK2, CMTM1, CMTM3, CMTM4, CMTM5, CMTR1, CNBP, CNDP1, CNDP2, CNGB3, CNIH1,
CNIH2, CNKSR2, CNKSR3, CNN3, CNNM1, CNNM2, CNNM3, CNOT1, CNOT10, CNOT11, CNOT2, CNOT3, CNOT4, CNOT6L, CNOT7, CNOT8, CNOT9, CNP, CNPPD1, CNPY2, CNPY3, CNPY4, CNR1, CNRIP1, CNST,
CNTFR, CNTN1, CNTN2, CNTN3, CNTN4, CNTNAP1, CNTNAP2, CNTRL, CNTROB, COA1, COA3, COA4, COA5, COA6, COA7, COASY, COBL, COBLL1, COG1, COG2, COG3, COG4, COG5, COG6, COG7,
COG8, COIL, COL10A1, COL11A2, COL16A1, COL18A1, COL1A2, COL24A1, COL27A1, COL28A1, COL4A2, COL4A5, COL5A3, COL6A1, COL6A2, COL6A5, COL9A3, COLGALT1, COLGALT2, COMMD1, COMMD2, COMMD3, COMMD4, COMMD7, COMMD8,
COMMD9, COMP, COMT, COPA, COPB1, COPB2, COPE, COPG1, COPG2, COPRS, COPS2, COPS3, COPS4, COPS5, COPS6, COPS7A, COPS7B, COPS8, COPS9, COPZ1, COPZ2, COQ10A, COQ10B, COQ2, COQ4,
COQ5, COQ6, COQ7, COQ8A, COQ9, CORO1B, CORO1C, CORO2B, CORO6, CORT, COTL1, COX11, COX14, COX15, COX16, COX17, COX19, COX4I1, COX5A, COX5B, COX6A1, COX6A2, COX6B1, COX6C, COX7A1,
COX7A2, COX7A2L, COX7B, COX7C, COX8A, COXFA4, CPAP, CPD, CPE, CPEB1, CPEB2, CPEB3, CPEB4, CPLANE1, CPLX2, CPM, CPN2, CPNE1, CPNE2, CPNE3, CPNE4, CPNE5, CPNE6, CPNE7, CPNE8,
CPNE9, CPO, CPSF2, CPSF3, CPSF4, CPSF6, CPSF7, CPT1A, CPT1B, CPT1C, CPT2, CPTP, CRABP1, CRACDL, CRAMP1, CRAT, CRB2, CRBN, CRCP, CREB1, CREB3, CREB3L1, CREB3L2, CREB3L3, CREB5,
CREBBP, CREBL2, CREBRF, CREG1, CREG2, CRELD1, CRELD2, CRHBP, CRHR1, CRIM1, CRIP1, CRIP2, CRIPT, CRK, CRKL, CRLF1, CRLF3, CRLS1, CRMP1, CRNKL1, CROT, CRTAC1, CRTAP, CRTC1, CRTC2,
CRTC3, CRY1, CRY2, CRYAB, CRYBA2, CRYBB2, CRYBB3, CRYBG3, CRYL1, CRYM, CRYZ, CS, CSAD, CSDE1, CSE1L, CSF1R, CSF3, CSGALNACT1, CSGALNACT2, CSK, CSMD1, CSMD2, CSMD3, CSNK1A1, CSNK1A1L,
CSNK1D, CSNK1E, CSNK1G2, CSNK1G3, CSNK2A1, CSNK2A2, CSNK2B, CSPG4, CSPG5, CSPP1, CSRNP1, CSRNP2, CSRP1, CSRP2, CST3, CSTB, CSTF1, CSTF2, CSTF2T, CSTF3, CSTPP1, CTBP1, CTBP2, CTC1, CTCF,
CTDNEP1, CTDP1, CTDSP1, CTDSP2, CTDSPL, CTDSPL2, CTH, CTNNA1, CTNNA2, CTNNA3, CTNNB1, CTNNBIP1, CTNNBL1, CTNND1, CTNND2, CTNS, CTPS1, CTR9, CTRC, CTSA, CTSB, CTSD, CTSF, CTSH, CTSK,
CTSL, CTSZ, CTTN, CTTNBP2, CTTNBP2NL, CUBN, CUEDC2, CUL1, CUL2, CUL3, CUL4A, CUL4B, CUL5, CUL9, CUTA, CUTC, CUX1, CUX2, CWC22, CWC25, CWC27, CWF19L1, CWF19L2, CX3CL1, CX3CR1,
CXADR, CXCL1, CXCL12, CXCL14, CXCL16, CXCL2, CXCL3, CXCL5, CXXC5, CYB561, CYB561D1, CYB5A, CYB5B, CYB5D1, CYB5D2, CYB5R1, CYB5R3, CYB5R4, CYB5R5, CYBB, CYBRD1, CYC1, CYCS, CYFIP1, CYFIP2,
CYGB, CYLD, CYP20A1, CYP27A1, CYP2A13, CYP2A7, CYP2D6, CYP2E1, CYP2J2, CYP2S1, CYP2U1, CYP46A1, CYP4F12, CYP4F2, CYP4Z1, CYP51A1, CYP7B1, CYREN, CYRIA, CYRIB, CYSLTR1, CYSLTR2, CYSTM1, CYTH1, CYTH2,
CYTH3, CZIB, D2HGDH, DAAM1, DAAM2, DAB1, DAB2IP, DACT3, DAD1, DAG1, DAGLA, DAGLB, DALRD3, DAP, DAP3, DAPK1, DAPK3, DARS1, DARS2, DAW1, DAXX, DAZAP1, DAZAP2, DBF4B, DBI,
DBN1, DBNDD1, DBNDD2, DBNL, DBP, DBR1, DBT, DCAF1, DCAF10, DCAF11, DCAF12, DCAF15, DCAF16, DCAF4L1, DCAF5, DCAF6, DCAF7, DCAF8, DCAKD, DCBLD1, DCBLD2, DCDC2, DCHS1, DCK, DCLK1,
DCLK3, DCLRE1B, DCN, DCP1B, DCP2, DCTD, DCTN1, DCTN2, DCTN3, DCTN4, DCTN5, DCTN6, DCTPP1, DCUN1D1, DCUN1D2, DCUN1D4, DCUN1D5, DCX, DCXR, DDA1, DDAH1, DDB1, DDB2, DDHD1, DDHD2,
DDI2, DDIT3, DDIT4, DDIT4L, DDN, DDOST, DDR1, DDR2, DDRGK1, DDX1, DDX10, DDX17, DDX18, DDX19B, DDX20, DDX21, DDX23, DDX24, DDX25, DDX27, DDX28, DDX39A, DDX39B, DDX3X, DDX3Y,
DDX41, DDX42, DDX46, DDX47, DDX49, DDX5, DDX50, DDX52, DDX53, DDX54, DDX55, DDX56, DDX59, DDX6, DEAF1, DECR1, DECR2, DEDD, DEDD2, DEF8, DEFB103B, DEFB114, DEFB125, DEGS1, DEK,
DELE1, DENND10, DENND1B, DENND2A, DENND2B, DENND3, DENND4A, DENND4B, DENND4C, DENND5A, DENND5B, DENND6A, DENR, DEPP1, DEPTOR, DERL1, DERL2, DEUP1, DFFA, DFFB, DGAT2L6, DGCR2, DGCR6, DGCR6L, DGCR8,
DGKA, DGKB, DGKD, DGKE, DGKG, DGKH, DGKI, DGKQ, DGKZ, DGLUCY, DGUOK, DHCR24, DHCR7, DHDDS, DHFR, DHFR2, DHH, DHPS, DHRS1, DHRS11, DHRS13, DHRS2, DHRS3, DHRS4, DHRS7,
DHRSX, DHTKD1, DHX15, DHX16, DHX29, DHX30, DHX32, DHX33, DHX34, DHX35, DHX36, DHX38, DHX40, DHX57, DHX8, DHX9, DIAPH1, DICER1, DIDO1, DIMT1, DIP2B, DIP2C, DIP2C-AS1, DIPK1B, DIPK2A,
DIRAS1, DIRAS2, DIRC1, DIS3L, DIS3L2, DISP2, DIXDC1, DKC1, DKK3, DLC1, DLD, DLG1, DLG2, DLG3, DLG4, DLG5, DLGAP1, DLGAP2, DLK2, DLL3, DLST, DLX1, DMAC1, DMAC2, DMAC2L,
DMAP1, DMD, DMGDH, DMKN, DMPK, DMRT2, DMRTA2, DMRTB1, DMRTC1B, DMTN, DMWD, DMXL2, DNAAF11, DNAAF2, DNAAF5, DNAAF9, DNAH1, DNAH10, DNAH17, DNAH6, DNAI3, DNAJA1, DNAJA2, DNAJA3, DNAJA4,
DNAJB1, DNAJB11, DNAJB12, DNAJB2, DNAJB4, DNAJB5, DNAJB6, DNAJB9, DNAJC10, DNAJC11, DNAJC15, DNAJC16, DNAJC18, DNAJC2, DNAJC21, DNAJC24, DNAJC25, DNAJC27, DNAJC3, DNAJC30, DNAJC4, DNAJC5, DNAJC5G, DNAJC6, DNAJC7,
DNAJC8, DNAJC9, DNAL1, DNALI1, DNASE1, DNASE1L1, DNASE1L2, DNASE2, DNER, DNM1, DNM1L, DNM3, DNMBP, DNMT1, DNMT3A, DNPEP, DNPH1, DNTTIP1, DNTTIP2, DOC2B, DOCK1, DOCK11, DOCK3, DOCK4, DOCK7,
DOCK9, DOHH, DOK1, DOLPP1, DONSON, DOP1B, DPAGT1, DPF1, DPF2, DPH1, DPH6, DPH7, DPM1, DPM2, DPM3, DPP10, DPP6, DPP7, DPP8, DPP9, DPY19L1, DPY19L2, DPY19L4, DPY30, DPYSL2,
DPYSL3, DPYSL4, DPYSL5, DR1, DRAM2, DRAP1, DRAXIN, DRC1, DRC11, DRC2, DRC3, DRC4, DRD1, DRD5, DRG1, DRG2, DROSHA, DRP2, DSC2, DSCAM, DSCAML1, DSCR4, DSEL, DSG1, DST,
DSTN, DSTYK, DTD2, DTNA, DTNB, DTNBP1, DTWD2, DTX1, DTX3, DTX4, DTYMK, DUOX2, DUS1L, DUS2, DUSP1, DUSP11, DUSP12, DUSP14, DUSP15, DUSP16, DUSP22, DUSP23, DUSP26, DUSP3, DUSP5,
DUSP6, DUSP7, DUSP8, DUSP9, DUT, DVL1, DVL2, DVL3, DXO, DYDC1, DYDC2, DYM, DYNC1H1, DYNC1I1, DYNC1I2, DYNC1LI1, DYNC1LI2, DYNC2H1, DYNC2I1, DYNC2I2, DYNC2LI1, DYNLL1, DYNLL2, DYNLRB1, DYNLT1,
DYNLT2, DYNLT2B, DYNLT3, DYRK1A, DYRK1B, DYRK2, DYSF, DZIP1, DZIP3, E2F1, E2F4, E4F1, E7EQL1, E7EQU4, E9PAM4, EAF1, EAPP, EARS2, EBAG9, EBF4, EBNA1BP2, EBP, ECD, ECE1, ECE2,
ECH1, ECHDC1, ECHS1, ECI2, ECM1, ECPAS, ECSIT, EDC3, EDC4, EDEM3, EDF1, EDIL3, EDN3, EDNRB, EDRF1, EEA1, EED, EEF1A1, EEF1A2, EEF1AKMT1, EEF1B2, EEF1D, EEF1E1, EEF2, EEF2KMT

Gene list: Occipital_lobe
